manganese ion binding (GO:0030145)
Homo sapiens, miEAA, GO Annotations indirect mature

microRNAs (1033):
hsa-miR-6742-5p, hsa-miR-6817-3p, hsa-miR-450b-3p, hsa-miR-330-3p, hsa-miR-148a-3p, hsa-miR-7851-3p, hsa-miR-671-5p, hsa-miR-6774-5p, hsa-miR-7151-3p, hsa-miR-8485, hsa-miR-6086, hsa-miR-302c-3p, hsa-miR-1249-5p, hsa-miR-5689, hsa-miR-552-3p, hsa-miR-4775, hsa-miR-548az-3p, hsa-miR-6887-3p, hsa-miR-1185-1-3p, hsa-miR-6757-5p, hsa-miR-3612, hsa-miR-301b-3p, hsa-miR-425-5p, hsa-miR-24-3p, hsa-miR-383-5p,
hsa-miR-6873-3p, hsa-miR-6835-5p, hsa-miR-7-5p, hsa-miR-4695-5p, hsa-miR-345-3p, hsa-miR-875-5p, hsa-miR-9-5p, hsa-miR-222-3p, hsa-miR-5011-5p, hsa-miR-4452, hsa-miR-519a-3p, hsa-miR-3689b-3p, hsa-miR-216b-5p, hsa-miR-452-3p, hsa-miR-3681-5p, hsa-miR-548f-5p, hsa-miR-4300, hsa-miR-4701-5p, hsa-miR-20b-3p, hsa-miR-4293, hsa-miR-3672, hsa-miR-6823-3p, hsa-miR-140-5p, hsa-miR-1228-3p, hsa-miR-938,
hsa-miR-142-5p, hsa-miR-6727-3p, hsa-miR-6833-3p, hsa-miR-222-5p, hsa-miR-3160-3p, hsa-miR-4649-3p, hsa-miR-4793-3p, hsa-miR-629-5p, hsa-miR-1229-3p, hsa-miR-6895-3p, hsa-miR-1278, hsa-miR-5703, hsa-miR-382-5p, hsa-miR-450a-2-3p, hsa-miR-520h, hsa-miR-4722-3p, hsa-miR-4720-3p, hsa-miR-181b-5p, hsa-miR-550b-2-5p, hsa-miR-3173-3p, hsa-miR-548aj-3p, hsa-miR-424-5p, hsa-miR-4632-5p, hsa-miR-3187-3p, hsa-miR-4704-3p,
hsa-miR-4731-5p, hsa-miR-6869-5p, hsa-miR-6765-5p, hsa-miR-1250-3p, hsa-miR-6775-5p, hsa-miR-548d-3p, hsa-miR-4491, hsa-miR-6778-3p, hsa-miR-2115-3p, hsa-miR-3664-5p, hsa-miR-548x-3p, hsa-miR-1825, hsa-miR-423-5p, hsa-miR-6811-5p, hsa-miR-6822-5p, hsa-miR-4653-3p, hsa-miR-30c-1-3p, hsa-miR-1233-5p, hsa-miR-548p, hsa-miR-6733-5p, hsa-miR-520d-3p, hsa-miR-3652, hsa-miR-329-3p, hsa-miR-6753-5p, hsa-miR-1237-3p,
hsa-miR-3659, hsa-miR-4294, hsa-miR-6780a-5p, hsa-miR-874-5p, hsa-miR-4330, hsa-miR-548am-3p, hsa-miR-1909-3p, hsa-miR-520g-3p, hsa-miR-6722-3p, hsa-miR-301a-3p, hsa-miR-3934-5p, hsa-miR-887-5p, hsa-miR-3680-5p, hsa-miR-106a-3p, hsa-miR-1225-3p, hsa-miR-3646, hsa-miR-4299, hsa-miR-4668-5p, hsa-miR-615-3p, hsa-miR-5688, hsa-miR-3159, hsa-miR-17-3p, hsa-miR-1271-3p, hsa-miR-519d-5p, hsa-miR-3916,
hsa-miR-6511a-3p, hsa-miR-616-5p, hsa-miR-3942-3p, hsa-miR-5685, hsa-miR-7849-3p, hsa-miR-4523, hsa-miR-3153, hsa-miR-25-3p, hsa-miR-605-5p, hsa-miR-7978, hsa-miR-421, hsa-miR-548ar-3p, hsa-miR-6884-5p, hsa-miR-4686, hsa-miR-3714, hsa-miR-520c-3p, hsa-miR-152-3p, hsa-miR-3686, hsa-miR-4474-5p, hsa-miR-8058, hsa-miR-4482-3p, hsa-miR-6783-3p, hsa-miR-128-3p, hsa-miR-33a-5p, hsa-miR-4779,
hsa-miR-514b-5p, hsa-miR-4749-3p, hsa-miR-6765-3p, hsa-miR-603, hsa-miR-1827, hsa-miR-4698, hsa-miR-1248, hsa-miR-485-3p, hsa-miR-6849-3p, hsa-miR-6872-3p, hsa-miR-1287-5p, hsa-miR-6771-3p, hsa-miR-1269b, hsa-miR-5572, hsa-miR-202-3p, hsa-miR-4252, hsa-miR-7113-5p, hsa-miR-3664-3p, hsa-miR-512-5p, hsa-miR-1207-5p, hsa-miR-5787, hsa-miR-3925-3p, hsa-miR-6505-3p, hsa-miR-4290, hsa-miR-3908,
hsa-miR-216a-3p, hsa-miR-5582-5p, hsa-miR-642a-5p, hsa-miR-195-3p, hsa-miR-944, hsa-miR-761, hsa-let-7g-5p, hsa-miR-8053, hsa-miR-4438, hsa-miR-519e-3p, hsa-miR-4684-3p, hsa-miR-4738-3p, hsa-miR-1470, hsa-miR-660-3p, hsa-miR-1297, hsa-miR-3144-3p, hsa-miR-6829-3p, hsa-miR-6746-5p, hsa-miR-1537-5p, hsa-miR-146a-3p, hsa-miR-5186, hsa-miR-4266, hsa-miR-629-3p, hsa-miR-3184-5p, hsa-miR-1269a,
hsa-miR-6747-3p, hsa-miR-6786-5p, hsa-miR-200a-5p, hsa-miR-4709-3p, hsa-miR-4743-3p, hsa-miR-4680-5p, hsa-miR-4492, hsa-miR-6124, hsa-miR-4477b, hsa-miR-610, hsa-miR-1207-3p, hsa-miR-3977, hsa-miR-361-5p, hsa-miR-6770-5p, hsa-miR-1343-3p, hsa-miR-767-5p, hsa-miR-544b, hsa-miR-4423-3p, hsa-miR-548ah-3p, hsa-miR-183-5p, hsa-miR-6879-5p, hsa-miR-16-2-3p, hsa-miR-640, hsa-miR-6731-3p, hsa-miR-663a,
hsa-miR-4533, hsa-miR-1253, hsa-miR-7850-5p, hsa-miR-7114-5p, hsa-miR-1275, hsa-miR-4690-3p, hsa-miR-3137, hsa-miR-4279, hsa-miR-6887-5p, hsa-miR-6730-5p, hsa-miR-365b-3p, hsa-miR-7110-5p, hsa-miR-527, hsa-miR-548aj-5p, hsa-miR-6795-3p, hsa-miR-8055, hsa-miR-139-5p, hsa-miR-6888-5p, hsa-miR-297, hsa-miR-125a-3p, hsa-miR-4692, hsa-miR-7111-5p, hsa-miR-1270, hsa-miR-6719-3p, hsa-miR-499b-5p,
hsa-miR-588, hsa-miR-5588-5p, hsa-miR-7106-5p, hsa-miR-8079, hsa-miR-628-5p, hsa-miR-4456, hsa-miR-1277-5p, hsa-miR-6847-3p, hsa-miR-4469, hsa-miR-183-3p, hsa-miR-181a-2-3p, hsa-miR-4306, hsa-miR-6131, hsa-miR-29a-3p, hsa-miR-3973, hsa-miR-5701, hsa-miR-7150, hsa-miR-6779-5p, hsa-miR-193b-3p, hsa-miR-6833-5p, hsa-miR-4496, hsa-miR-6758-5p, hsa-miR-6891-5p, hsa-miR-185-5p, hsa-miR-2276-5p,
hsa-miR-4284, hsa-let-7b-5p, hsa-miR-1233-3p, hsa-miR-505-3p, hsa-miR-20b-5p, hsa-miR-181d-5p, hsa-miR-5100, hsa-miR-759, hsa-miR-197-5p, hsa-miR-6805-3p, hsa-miR-6788-5p, hsa-miR-3941, hsa-miR-4495, hsa-miR-4324, hsa-miR-142-3p, hsa-miR-101-5p, hsa-miR-1265, hsa-miR-1290, hsa-miR-3622a-3p, hsa-miR-4318, hsa-miR-301b-5p, hsa-miR-539-5p, hsa-miR-5089-5p, hsa-miR-214-3p, hsa-miR-567,
hsa-miR-6750-5p, hsa-miR-92a-3p, hsa-miR-6072, hsa-miR-4528, hsa-miR-107, hsa-miR-509-5p, hsa-miR-5193, hsa-miR-1263, hsa-miR-3121-3p, hsa-miR-4295, hsa-miR-106b-5p, hsa-miR-29b-2-5p, hsa-miR-7159-5p, hsa-miR-25-5p, hsa-miR-4307, hsa-miR-4764-5p, hsa-miR-2277-3p, hsa-miR-638, hsa-miR-6859-5p, hsa-miR-3135b, hsa-miR-31-5p, hsa-miR-342-3p, hsa-miR-4774-5p, hsa-miR-3926, hsa-miR-1246,
hsa-miR-4752, hsa-miR-4454, hsa-miR-4795-5p, hsa-miR-5591-3p, hsa-miR-500b-3p, hsa-miR-4710, hsa-miR-145-3p, hsa-miR-6787-3p, hsa-miR-365a-3p, hsa-miR-6513-3p, hsa-miR-3170, hsa-miR-6807-5p, hsa-miR-7854-3p, hsa-miR-30c-5p, hsa-miR-3190-3p, hsa-miR-1911-3p, hsa-miR-548s, hsa-miR-1264, hsa-miR-524-5p, hsa-miR-4799-3p, hsa-miR-23b-3p, hsa-miR-6749-3p, hsa-miR-614, hsa-miR-4756-5p, hsa-miR-215-5p,
hsa-miR-6760-3p, hsa-miR-27a-3p, hsa-miR-190a-3p, hsa-miR-6816-3p, hsa-let-7i-5p, hsa-miR-4709-5p, hsa-miR-650, hsa-miR-548t-3p, hsa-miR-3145-5p, hsa-miR-940, hsa-miR-7154-3p, hsa-miR-329-5p, hsa-miR-367-3p, hsa-miR-1909-5p, hsa-miR-744-3p, hsa-miR-548ay-3p, hsa-let-7d-5p, hsa-miR-561-5p, hsa-miR-4447, hsa-miR-548x-5p, hsa-miR-3910, hsa-miR-766-5p, hsa-miR-670-5p, hsa-miR-6883-5p, hsa-miR-1252-5p,
hsa-miR-193b-5p, hsa-miR-10a-5p, hsa-miR-7161-5p, hsa-miR-1273h-5p, hsa-miR-4435, hsa-miR-34a-5p, hsa-miR-6848-3p, hsa-miR-6885-5p, hsa-miR-1468-3p, hsa-miR-153-5p, hsa-miR-6856-5p, hsa-miR-3194-3p, hsa-miR-4283, hsa-miR-4768-3p, hsa-miR-3129-5p, hsa-miR-1208, hsa-miR-6511a-5p, hsa-miR-4652-3p, hsa-miR-4251, hsa-miR-2681-3p, hsa-miR-1256, hsa-miR-1236-5p, hsa-miR-6882-5p, hsa-miR-122-5p, hsa-miR-147b-3p,
hsa-miR-1587, hsa-miR-133a-5p, hsa-miR-6499-3p, hsa-miR-548j-3p, hsa-miR-1236-3p, hsa-miR-6894-5p, hsa-miR-6894-3p, hsa-miR-302e, hsa-miR-3184-3p, hsa-miR-30d-5p, hsa-miR-320a-3p, hsa-miR-519e-5p, hsa-miR-3978, hsa-miR-99b-3p, hsa-miR-323a-3p, hsa-miR-7847-3p, hsa-miR-6724-5p, hsa-miR-6507-5p, hsa-miR-4494, hsa-miR-195-5p, hsa-miR-3190-5p, hsa-miR-323b-3p, hsa-miR-200b-5p, hsa-miR-4275, hsa-miR-6778-5p,
hsa-miR-5692a, hsa-miR-519b-3p, hsa-miR-4736, hsa-miR-4713-3p, hsa-miR-6868-3p, hsa-miR-582-3p, hsa-miR-3622b-5p, hsa-miR-18b-3p, hsa-miR-6515-3p, hsa-miR-6893-5p, hsa-miR-6862-5p, hsa-miR-122-3p, hsa-miR-224-5p, hsa-miR-4325, hsa-miR-4320, hsa-miR-582-5p, hsa-miR-448, hsa-miR-335-5p, hsa-miR-4525, hsa-miR-7110-3p, hsa-miR-6878-5p, hsa-miR-4328, hsa-miR-6731-5p, hsa-miR-4717-3p, hsa-miR-298,
hsa-miR-6871-5p, hsa-miR-4665-5p, hsa-miR-6799-5p, hsa-miR-378a-3p, hsa-miR-204-5p, hsa-miR-383-3p, hsa-miR-486-5p, hsa-miR-1304-5p, hsa-miR-623, hsa-miR-2114-3p, hsa-miR-2861, hsa-miR-548b-3p, hsa-miR-7151-5p, hsa-miR-130a-3p, hsa-miR-6790-3p, hsa-miR-30e-5p, hsa-miR-302b-3p, hsa-miR-212-3p, hsa-miR-583, hsa-miR-1908-5p, hsa-miR-144-5p, hsa-miR-920, hsa-miR-132-3p, hsa-miR-6861-5p, hsa-miR-302d-3p,
hsa-miR-625-5p, hsa-miR-483-3p, hsa-miR-4751, hsa-miR-155-5p, hsa-miR-6751-5p, hsa-miR-210-3p, hsa-miR-8085, hsa-miR-6804-3p, hsa-miR-6865-3p, hsa-miR-7152-5p, hsa-miR-4646-3p, hsa-miR-4298, hsa-miR-5699-3p, hsa-miR-5681a, hsa-miR-203b-3p, hsa-miR-187-5p, hsa-miR-4635, hsa-miR-892c-5p, hsa-miR-30c-2-3p, hsa-miR-548k, hsa-miR-5692c, hsa-miR-6760-5p, hsa-miR-4761-5p, hsa-miR-126-5p, hsa-let-7f-5p,
hsa-miR-518a-5p, hsa-miR-6791-3p, hsa-miR-4436b-3p, hsa-miR-548bb-3p, hsa-miR-6508-5p, hsa-miR-214-5p, hsa-miR-4742-5p, hsa-miR-7157-5p, hsa-miR-4261, hsa-miR-3622b-3p, hsa-miR-3613-3p, hsa-miR-3147, hsa-miR-4796-3p, hsa-miR-4446-5p, hsa-miR-551b-5p, hsa-miR-6840-3p, hsa-miR-432-5p, hsa-miR-509-3p, hsa-miR-8073, hsa-miR-3200-3p, hsa-miR-4505, hsa-miR-150-3p, hsa-miR-765, hsa-miR-8075, hsa-let-7f-2-3p,
hsa-miR-3667-3p, hsa-miR-4755-3p, hsa-miR-4714-5p, hsa-miR-6844, hsa-miR-506-5p, hsa-miR-7106-3p, hsa-miR-15b-5p, hsa-miR-6858-3p, hsa-miR-6755-5p, hsa-miR-3914, hsa-miR-4688, hsa-miR-5192, hsa-miR-193a-3p, hsa-miR-4262, hsa-miR-4260, hsa-miR-20a-5p, hsa-miR-495-3p, hsa-miR-19b-3p, hsa-miR-186-3p, hsa-miR-23c, hsa-miR-6852-5p, hsa-miR-635, hsa-miR-7109-5p, hsa-miR-636, hsa-miR-371b-5p,
hsa-miR-4254, hsa-miR-6892-5p, hsa-miR-3929, hsa-miR-4287, hsa-miR-4534, hsa-let-7e-5p, hsa-miR-548av-5p, hsa-miR-409-5p, hsa-miR-221-5p, hsa-miR-495-5p, hsa-miR-92b-3p, hsa-miR-562, hsa-miR-4539, hsa-miR-4472, hsa-miR-6797-5p, hsa-miR-376b-5p, hsa-miR-302a-3p, hsa-miR-6873-5p, hsa-miR-330-5p, hsa-miR-376c-5p, hsa-miR-4489, hsa-miR-3064-5p, hsa-miR-513b-5p, hsa-miR-10b-5p, hsa-miR-3611,
hsa-miR-5001-3p, hsa-miR-4508, hsa-miR-9500, hsa-miR-4464, hsa-miR-1913, hsa-miR-33b-5p, hsa-miR-548v, hsa-miR-4643, hsa-miR-361-3p, hsa-miR-4327, hsa-miR-6886-3p, hsa-miR-6720-5p, hsa-miR-526b-3p, hsa-miR-6787-5p, hsa-miR-620, hsa-miR-7-1-3p, hsa-miR-513c-5p, hsa-miR-181c-3p, hsa-miR-762, hsa-miR-657, hsa-miR-4311, hsa-miR-4487, hsa-miR-4302, hsa-miR-577, hsa-miR-548aa,
hsa-miR-4537, hsa-miR-4755-5p, hsa-miR-3928-3p, hsa-miR-4657, hsa-miR-125a-5p, hsa-miR-6756-5p, hsa-miR-542-3p, hsa-miR-6838-5p, hsa-miR-26a-1-3p, hsa-miR-124-3p, hsa-miR-2355-5p, hsa-miR-211-5p, hsa-miR-187-3p, hsa-miR-6717-5p, hsa-miR-188-3p, hsa-miR-570-3p, hsa-miR-8080, hsa-miR-4524b-3p, hsa-miR-6827-5p, hsa-miR-4478, hsa-miR-5196-3p, hsa-miR-4718, hsa-miR-4644, hsa-miR-485-5p, hsa-miR-548c-3p,
hsa-miR-3912-5p, hsa-miR-373-3p, hsa-miR-548as-3p, hsa-miR-545-3p, hsa-miR-377-5p, hsa-miR-371b-3p, hsa-miR-4529-3p, hsa-miR-512-3p, hsa-miR-548q, hsa-miR-30b-5p, hsa-miR-644a, hsa-miR-6800-3p, hsa-miR-4424, hsa-miR-877-3p, hsa-miR-6738-3p, hsa-miR-548av-3p, hsa-miR-4803, hsa-miR-5692b, hsa-miR-502-3p, hsa-miR-6514-3p, hsa-miR-1227-3p, hsa-miR-6511b-5p, hsa-miR-5197-3p, hsa-miR-7843-5p, hsa-miR-6735-5p,
hsa-miR-125b-1-3p, hsa-miR-6845-3p, hsa-miR-6892-3p, hsa-miR-6773-5p, hsa-miR-125b-5p, hsa-miR-196a-5p, hsa-miR-6506-5p, hsa-miR-5010-5p, hsa-miR-4786-5p, hsa-miR-744-5p, hsa-miR-3185, hsa-miR-4676-5p, hsa-miR-4430, hsa-miR-877-5p, hsa-miR-1321, hsa-miR-548aq-3p, hsa-miR-2909, hsa-miR-4511, hsa-miR-5681b, hsa-miR-6826-5p, hsa-miR-215-3p, hsa-miR-633, hsa-miR-296-5p, hsa-miR-2116-3p, hsa-miR-4526,
hsa-miR-26a-5p, hsa-miR-548e-5p, hsa-miR-8087, hsa-miR-2113, hsa-miR-4722-5p, hsa-miR-6809-3p, hsa-miR-3922-5p, hsa-miR-6843-3p, hsa-miR-3189-3p, hsa-let-7a-5p, hsa-miR-6516-3p, hsa-miR-5006-3p, hsa-miR-6890-3p, hsa-miR-150-5p, hsa-miR-5589-5p, hsa-miR-6726-5p, hsa-miR-4748, hsa-miR-4720-5p, hsa-miR-3663-5p, hsa-miR-30b-3p, hsa-miR-1283, hsa-miR-1226-3p, hsa-miR-6081, hsa-miR-6825-5p, hsa-miR-3074-5p,
hsa-miR-181c-5p, hsa-miR-5004-3p, hsa-miR-6811-3p, hsa-miR-301a-5p, hsa-miR-4433a-3p, hsa-miR-7156-3p, hsa-miR-6849-5p, hsa-miR-548z, hsa-miR-455-3p, hsa-miR-7977, hsa-miR-4726-3p, hsa-miR-6516-5p, hsa-miR-6511b-3p, hsa-miR-550a-5p, hsa-miR-8077, hsa-miR-764, hsa-miR-520d-5p, hsa-miR-510-5p, hsa-miR-627-3p, hsa-miR-101-3p, hsa-miR-199b-3p, hsa-miR-509-3-5p, hsa-miR-7160-5p, hsa-miR-3622a-5p, hsa-miR-4289,
hsa-miR-3163, hsa-miR-3162-5p, hsa-miR-3665, hsa-miR-3609, hsa-miR-3658, hsa-miR-3155a, hsa-miR-10a-3p, hsa-miR-5003-3p, hsa-miR-4445-3p, hsa-let-7c-5p, hsa-miR-5683, hsa-miR-548ac, hsa-miR-4257, hsa-miR-6876-5p, hsa-miR-6732-3p, hsa-miR-4746-3p, hsa-miR-373-5p, hsa-miR-6881-3p, hsa-miR-1302, hsa-miR-4253, hsa-miR-548ae-3p, hsa-miR-6834-3p, hsa-miR-3662, hsa-miR-520e-3p, hsa-miR-5047,
hsa-miR-548u, hsa-miR-7856-5p, hsa-miR-4674, hsa-miR-548ah-5p, hsa-miR-520a-3p, hsa-miR-670-3p, hsa-miR-4282, hsa-miR-30a-5p, hsa-miR-4999-5p, hsa-miR-27b-3p, hsa-miR-2467-3p, hsa-miR-515-3p, hsa-miR-140-3p, hsa-miR-130a-5p, hsa-miR-6870-5p, hsa-miR-6874-5p, hsa-miR-223-5p, hsa-miR-497-5p, hsa-miR-3120-3p, hsa-miR-6515-5p, hsa-miR-7974, hsa-miR-5586-3p, hsa-miR-1-5p, hsa-miR-766-3p, hsa-miR-4804-3p,
hsa-miR-4739, hsa-miR-3660, hsa-miR-3690, hsa-miR-4514, hsa-miR-192-3p, hsa-miR-6821-3p, hsa-miR-144-3p, hsa-miR-6805-5p, hsa-miR-328-5p, hsa-miR-17-5p, hsa-miR-1301-3p, hsa-miR-4259, hsa-miR-6818-3p, hsa-miR-5191, hsa-miR-3617-3p, hsa-miR-6864-3p, hsa-miR-129-5p, hsa-miR-4684-5p, hsa-miR-6766-5p, hsa-miR-1272, hsa-miR-548at-3p, hsa-miR-520f-3p, hsa-miR-1185-2-3p, hsa-miR-3065-5p, hsa-miR-185-3p,
hsa-miR-3924, hsa-miR-3621, hsa-miR-539-3p, hsa-miR-4802-5p, hsa-miR-4685-3p, hsa-miR-6780b-3p, hsa-miR-5001-5p, hsa-miR-218-5p, hsa-miR-4319, hsa-miR-339-5p, hsa-miR-15a-5p, hsa-miR-548g-3p, hsa-miR-1244, hsa-miR-6808-5p, hsa-miR-548aw, hsa-miR-6879-3p, hsa-miR-4490, hsa-miR-4497, hsa-miR-490-5p, hsa-miR-410-3p, hsa-miR-484, hsa-miR-3125, hsa-miR-520b-3p, hsa-miR-939-3p, hsa-miR-4516,
hsa-miR-6842-5p, hsa-miR-6504-3p, hsa-miR-4500, hsa-miR-340-5p, hsa-miR-6090, hsa-miR-4465, hsa-miR-4781-5p, hsa-miR-4638-3p, hsa-miR-5690, hsa-miR-1179, hsa-miR-3666, hsa-miR-6509-5p, hsa-miR-504-3p, hsa-miR-221-3p, hsa-miR-6814-5p, hsa-miR-6077, hsa-miR-362-3p, hsa-miR-4443, hsa-miR-519c-3p, hsa-miR-106a-5p, hsa-miR-5009-5p, hsa-miR-3148, hsa-miR-3620-5p, hsa-miR-4667-3p, hsa-miR-363-3p,
hsa-miR-658, hsa-miR-619-5p, hsa-miR-93-5p, hsa-miR-548a-3p, hsa-miR-503-3p, hsa-miR-6767-3p, hsa-miR-1288-5p, hsa-miR-1-3p, hsa-miR-23a-3p, hsa-miR-6870-3p, hsa-miR-769-5p, hsa-miR-4476, hsa-miR-4310, hsa-miR-3681-3p, hsa-miR-544a, hsa-miR-1910-3p, hsa-miR-550a-3-5p, hsa-miR-922, hsa-miR-584-3p, hsa-miR-3689a-3p, hsa-miR-6889-3p, hsa-miR-6758-3p, hsa-miR-3130-3p, hsa-miR-496, hsa-miR-515-5p,
hsa-miR-6776-5p, hsa-miR-3605-5p, hsa-miR-6847-5p, hsa-miR-3689c, hsa-miR-651-3p, hsa-miR-6741-5p, hsa-miR-1295b-3p, hsa-miR-455-5p, hsa-miR-5590-3p, hsa-miR-3671, hsa-miR-8082, hsa-miR-19a-3p, hsa-miR-4765, hsa-miR-4732-3p, hsa-miR-7162-3p, hsa-miR-4714-3p, hsa-miR-33b-3p, hsa-miR-545-5p, hsa-miR-590-3p, hsa-miR-130b-3p, hsa-miR-5584-5p, hsa-miR-143-5p, hsa-miR-4723-5p, hsa-miR-3619-5p, hsa-miR-6752-5p,
hsa-miR-4418, hsa-miR-548n, hsa-miR-324-3p, hsa-miR-558, hsa-miR-4498, hsa-miR-379-5p, hsa-miR-379-3p, hsa-miR-203a-3p, hsa-miR-3121-5p, hsa-miR-4712-3p, hsa-miR-6865-5p, hsa-miR-490-3p, hsa-miR-4780, hsa-miR-8064, hsa-miR-4789-3p, hsa-miR-4272, hsa-miR-4531, hsa-miR-6826-3p, hsa-miR-593-3p, hsa-miR-500a-3p, hsa-miR-4678, hsa-miR-378a-5p, hsa-miR-5691, hsa-miR-5585-3p, hsa-miR-885-5p,
hsa-miR-598-3p, hsa-miR-7159-3p, hsa-miR-454-3p, hsa-miR-4728-5p, hsa-miR-4458, hsa-miR-181a-5p, hsa-miR-936, hsa-miR-324-5p, hsa-miR-6832-3p, hsa-miR-331-5p, hsa-miR-3944-5p, hsa-miR-4434, hsa-miR-26b-5p, hsa-miR-6756-3p, hsa-miR-3127-3p, hsa-miR-6768-5p, hsa-miR-6739-5p, hsa-miR-18a-5p, hsa-miR-92a-2-5p, hsa-miR-3132, hsa-miR-5008-5p, hsa-miR-652-5p, hsa-miR-136-3p, hsa-miR-4768-5p, hsa-miR-5693,
hsa-miR-5088-3p, hsa-miR-192-5p, hsa-miR-4641, hsa-miR-7-2-3p, hsa-miR-1304-3p, hsa-miR-548g-5p, hsa-miR-548ap-3p, hsa-miR-199a-3p, hsa-miR-372-3p, hsa-miR-6743-5p, hsa-miR-4520-2-3p, hsa-miR-575, hsa-miR-197-3p, hsa-miR-592, hsa-miR-1976, hsa-miR-377-3p, hsa-miR-411-3p, hsa-miR-6795-5p, hsa-miR-103a-3p, hsa-miR-4312, hsa-miR-141-5p, hsa-miR-219b-3p, hsa-miR-4695-3p, hsa-miR-1245a, hsa-miR-6785-5p,
hsa-miR-4786-3p, hsa-miR-16-5p, hsa-miR-6855-5p, hsa-miR-769-3p, hsa-miR-548f-3p, hsa-miR-5591-5p, hsa-miR-4662a-5p, hsa-miR-597-5p, hsa-miR-548h-3p, hsa-miR-3157-3p, hsa-miR-4421, hsa-miR-649, hsa-miR-148b-3p, hsa-miR-4473, hsa-miR-6802-5p, hsa-miR-32-5p, hsa-miR-5698, hsa-miR-6861-3p, hsa-miR-4763-3p, hsa-miR-506-3p, hsa-miR-1200, hsa-miR-1252-3p, hsa-miR-665, hsa-miR-149-3p, hsa-miR-501-3p,
hsa-miR-6813-3p, hsa-miR-1247-3p, hsa-miR-96-3p, hsa-miR-3123, hsa-miR-5087, hsa-miR-1285-5p, hsa-miR-5010-3p, hsa-miR-6504-5p, hsa-miR-6815-5p, hsa-miR-8054, hsa-miR-548e-3p, hsa-miR-519d-3p, hsa-miR-526b-5p, hsa-miR-4793-5p, hsa-miR-191-3p, hsa-miR-6891-3p, hsa-miR-149-5p, hsa-miR-93-3p, hsa-miR-4687-3p, hsa-miR-5582-3p, hsa-miR-5581-3p, hsa-miR-6803-5p, hsa-miR-7855-5p, hsa-miR-3650, hsa-miR-98-5p,
hsa-miR-5697, hsa-miR-6773-3p, hsa-miR-3529-5p, hsa-miR-3155b, hsa-miR-4433b-5p, hsa-miR-5189-3p, hsa-miR-6512-3p, hsa-miR-8067
